# PD091275

Organism: Homo sapiens
Source: Probes & Drugs

Targets (4):
- OPRL1 (opioid related nociceptin receptor 1): cellular pActivity 8.43
- OPRM1 (opioid receptor mu 1): cellular pActivity 6.01
- OPRK1 (opioid receptor kappa 1): cellular pActivity 5.99
- OPRD1 (opioid receptor delta 1): biochemical pActivity 5.94; cellular pActivity 5.95
